# spermatogenic failure 55

Organism: Rattus norvegicus
Source: Rat Genome Database disease ontology annotations
Evidence codes: ISO sequence orthology

A spermatogenic failure characterized by male infertility due to asthenozoospermia, with severely reduced sperm motility that has material basis in homozygous or compound heterozygous mutation in the SPAG17 gene on chromosome 1p12.

Genes annotated directly (1):
- Spag17 (sperm associated antigen 17): ISO from OMIM; ISO from ClinVar PMID:25741868

Identifier: DOID:0112337
Synonyms: SPAG17-RELATED CONDITION; SPGF55
Parent terms: is a autosomal recessive disease; is a spermatogenic failure
